Organism: Homo sapiens
Source: MSigDB 2026.2.Hs, GO biological process

Members (28):
- UCK2 (uridine-cytidine kinase 2)
- NME6 (NME/NM23 nucleoside diphosphate kinase 6)
- SLC22A13 (solute carrier family 22 member 13)
- ADSL (adenylosuccinate lyase)
- UCK1 (uridine-cytidine kinase 1)
- DCK (deoxycytidine kinase)
- ADSS1 (adenylosuccinate synthase 1)
- TK1 (thymidine kinase 1)
- UPP2 (uridine phosphorylase 2)
- NMNAT1 (nicotinamide nucleotide adenylyltransferase 1)
- AMPD2 (adenosine monophosphate deaminase 2)
- PNP (purine nucleoside phosphorylase)
- HPRT1 (hypoxanthine phosphoribosyltransferase 1)
- NMNAT2 (nicotinamide nucleotide adenylyltransferase 2)
- NMRK2 (nicotinamide riboside kinase 2)
- NMNAT3 (nicotinamide nucleotide adenylyltransferase 3)
- DGUOK (deoxyguanosine kinase)
- UCKL1 (uridine-cytidine kinase 1 like 1)
- UPP1 (uridine phosphorylase 1)
- AMPD3 (adenosine monophosphate deaminase 3)
- CDA (cytidine deaminase)
- ADA (adenosine deaminase)
- AMPD1 (adenosine monophosphate deaminase 1)
- NADSYN1 (NAD synthetase 1)
- NAPRT (nicotinate phosphoribosyltransferase)
- NAMPT (nicotinamide phosphoribosyltransferase)
- ADK (adenosine kinase)
- APRT (adenine phosphoribosyltransferase)

Gene list: GOBP_NUCLEOTIDE_SALVAGE
nucleotide salvage
Exact source: GO:0043173
